Gene set: PMC3160786 F1
Species: Homo sapiens
Database: Enrichr library PFOCR Pathways 2023
Study: PMC3160786
Set type: genes read from a pathway figure of a published paper
Resource: https://pfocr.wikipathways.org/

Genes (9):
DEPTOR RHEB TSC1 MTOR RICTOR ULK1 ELF3 TSC2 MLST8
